Organism: Homo sapiens
Source: Human Phenotype Ontology gene annotations

Genes with this phenotype in their diseases (3):
- GLE1 (GLE1 RNA export mediator): lethal arthrogryposis-anterior horn cell disease syndrome (OMIM:611890)
- UBA1 (ubiquitin like modifier activating enzyme 1): Infantile-onset X-linked spinal muscular atrophy (ORPHA:1145, very frequent)
- WSB2 (WD repeat and SOCS box containing 2): Luo-Agrawal neurodevelopmental syndrome (OMIM:621552, 1/1)

Further genes annotated to more specific terms (20):
- AGTPBP1 (ATP/GTP binding carboxypeptidase 1)
- ANXA11 (annexin A11)
- ASAH1 (N-acylsphingosine amidohydrolase 1)
- ATXN3 (ataxin 3)
- CEP126 (centrosomal protein 126)
- CPLANE1 (ciliogenesis and planar polarity effector complex subunit 1)
- DCTN1 (dynactin subunit 1)
- EXOSC3 (exosome component 3)
- EXOSC8 (exosome component 8)
- EXOSC9 (exosome component 9)
- IGHMBP2 (immunoglobulin mu DNA binding protein 2)
- NEFH (neurofilament heavy chain)
- PRPH (peripherin)
- SETX (senataxin)
- SLC25A46 (solute carrier family 25 member 46)
- SMN1 (survival of motor neuron 1, telomeric)
- SMN2 (survival of motor neuron 2, centromeric)
- SOD1 (superoxide dismutase 1)
- TFG (trafficking from ER to golgi regulator)
- VRK1 (VRK serine/threonine kinase 1)

Phenotype: Abnormal anterior horn cell morphology
Any anomaly of the anterior horn cell.
Identifier: HP:0006802
Synonyms: Abnormality of the anterior horn cells; Anomaly of the anterior horn cells; Anterior horn cell disease
Parent terms: is a Abnormal peripheral nervous system morphology; is a Abnormal motor neuron morphology
Child terms with annotated genes: Degeneration of anterior horn cells (21)
